Bone Loss in Osteoporosis
Homo sapiens, Enrichr library Elsevier Pathway Collection

Set type: genes taking part in a curated pathway
Resource: http://www.transgene.ru/disease-pathways/

Genes (48):
FRAT1, E2F1, TGFB2, SMAD2, SMAD5, CREB1, PTH, TGFBR1, JAK1, GNAS, MYC, BMPR1A, SOST, MAPK14, SP7, BMPR2, PTH1R, TNFRSF11B, BGLAP, SMAD3, STAT3, LRP5, DVL1, CTNNB1, BMP2,
IL6ST, WNT3A, MAP2K3, SMURF2, LRP6, DKK1, IBSP, MAP2K6, TGFBR2, IL6, RUNX2, STAT5A, TNF, IL6R, SMAD1, AXIN1, SMAD9, JAK2, MAP3K7, TNFSF11, SMAD4, SMURF1, GSK3B
